Compounds and their targets, Probes & Drugs
Organism: Homo sapiens

PD208556: STK24 (cellular pActivity 4.75); STK26 (cellular pActivity 4.38)
GW525701: STK26 (inhibitor; biochemical pActivity 5.86); PDXK (inhibitor; biochemical pActivity 5.77); EPHB6 (inhibitor)
PF-06454589: STK3 (biochemical pActivity 5.52); LRRK2 (inhibitor; biochemical pActivity 7.92; cellular pActivity 6.56)
IHMT-MST1-58: STK3 (biochemical pActivity 5.57; cellular pActivity 6.19); MST1 (biochemical pActivity 4.64); STK4 (inhibitor; biochemical pActivity 7.64; cellular pActivity 7.64)
SBP-3264: STK3 (inhibitor; biochemical pActivity 7.44; cellular pActivity 6.86); STK4 (inhibitor; biochemical pActivity 7.59; cellular pActivity 6.91); LRRK2 (cellular pActivity 5.86)
ML281 Analog: STK33 (biochemical pActivity 5.8)
ML281 Analog: STK33 (biochemical pActivity 6.57)
ML281 Analog: STK33 (biochemical pActivity 6.6)
ML281 Analog: STK33 (biochemical pActivity 6.82)
ML281 Analog: STK33 (biochemical pActivity 6.96)
ML281: STK33 (biochemical pActivity 7.85)
BRD8899: STK33 (biochemical pActivity 7.96)
STOCK2S 26016: STK39 (biochemical pActivity 4.81)
hPL-IN-2: STK39 (biochemical pActivity 5.31); PNLIP (biochemical pActivity 5.78)
PD182346: STS (biochemical pActivity 4.88)
PD180917: STS (biochemical pActivity 4.92)
PD182337: STS (biochemical pActivity 4.98)
PD182340: STS (biochemical pActivity 5.03)
PD179918: STS (biochemical pActivity 5.1)
PD188535: STS (biochemical pActivity 5.15)
PD188534: STS (biochemical pActivity 5.16)
PD188536: STS (biochemical pActivity 5.16)
PD182345: STS (biochemical pActivity 5.23)
Sulfamic acid 3-benzoyl-phenyl ester: STS (biochemical pActivity 5.24)
PD188541: STS (biochemical pActivity 5.28)
PD182344: STS (biochemical pActivity 5.3)
PD188454: STS (biochemical pActivity 5.3)
PD182343: STS (biochemical pActivity 5.32)
PD188540: STS (biochemical pActivity 5.32)
PD188539: STS (biochemical pActivity 5.34)
PD180913: STS (biochemical pActivity 5.4)
PD182342: STS (biochemical pActivity 5.42)
PD182341: STS (biochemical pActivity 5.47)
PD181220: STS (biochemical pActivity 5.5)
PD181762: STS (biochemical pActivity 5.64)
PD182336: STS (biochemical pActivity 5.77)
PD181221: STS (biochemical pActivity 6.11)
PD182338: STS (biochemical pActivity 6.3)
MHL CYCLOHEXYLTHIOSEMICARBAZONE: STS (biochemical pActivity 6.34; cellular pActivity 6.34)
PD180576: STS (biochemical pActivity 6.5)
